Cell type: Regulatory T(Treg) cell, Brain, Glioblastoma
Species: Mus musculus
Database: CellMarker 2.0
Cell Ontology: CL:0000815
Papers: Immune phenotyping of diverse syngeneic murine brain tumors identifies immunologically distinct types. Nature communications 2020 (PMID 32764562) | Interactions between cancer cells and immune cells drive transitions to mesenchymal-like states in glioblastoma. Cancer cell 2021 (PMID 34087162)
Tissue: Brain
Condition: Glioblastoma

Marker genes (6):
- Gzmb (granzyme B): experiment (PMID 34087162)
- Klrg1 (killer cell lectin-like receptor subfamily G, member 1): experiment (PMID 32764562)
- Cd4 (CD4 antigen): experiment (PMID 32764562)
- Il2ra (interleukin 2 receptor, alpha chain): reported as CD25; experiment (PMID 32764562)
- Itgae (integrin alpha E, epithelial-associated): reported as CD103; experiment (PMID 32764562)
- Prf1 (perforin 1 (pore forming protein)): experiment (PMID 34087162)
